Relations of Homo sapiens AMH in curated interaction databases, through Pathway Commons

AMH interacts with AMHR2 (HPRD) [PMID 8889695]; ARL8B (IntAct/BioGRID) [PMID 21988832]; COPS5 (BioGRID) [PMID 17951406]; EGFR (HPRD) [PMID 8596488]; ETV5 (IntAct/BioGRID) [PMID 21988832]; FHL3 (BioGRID) [PMID 33961781]; KIF23 (BioGRID) [PMID 31586073]; PCSK5 (HPRD) [PMID 8755541]; PHACTR3 (IntAct/BioGRID) [PMID 28330616]; ZMAT2 (IntAct/BioGRID) [PMID 21988832].